# NONHSAG024681

Organism: Homo sapiens
Source: miEAA, NPInter precursor

microRNAs (2):
hsa-mir-148b hsa-mir-148a
